GO term: magnesium ion transmembrane transporter activity
Species: Rattus norvegicus
Database: Gene Ontology annotations
Description: Enables the transfer of magnesium (Mg) ions from one side of a membrane to the other.
Identifier: GO:0015095
Parent terms: is a metal ion transmembrane transporter activity
Child terms with annotated genes: P-type magnesium transporter activity (1); magnesium:sodium antiporter activity (2)
Aspect: molecular function
Evidence codes: IBA biological aspect of ancestor; IEA electronic annotation; ISO sequence orthology; ISS sequence or structural similarity

Genes annotated directly (10):
- Mmgt1 (membrane magnesium transporter 1): enables, ISS; IEA; ISO
- Slc11a1 (solute carrier family 11 member 1): enables, ISS; ISO
- Trpm7 (transient receptor potential cation channel, subfamily M, member 7): enables, ISO
- Mmgt2 (membrane magnesium transporter 2): enables, ISS
- Trpm6 (transient receptor potential cation channel, subfamily M, member 6): enables, IEA; ISO
- Cnnm2 (cyclin and CBS domain divalent metal cation transport mediator 2): enables, IBA; ISO
- Slc41a1 (solute carrier family 41 member 1): enables, ISO
- Mrs2 (magnesium transporter MRS2): enables, ISS; IBA; IEA; ISO
- Cnnm4 (cyclin and CBS domain divalent metal cation transport mediator 4): enables, IBA; ISO
- Zdhhc13 (zDHHC palmitoyltransferase 13): enables, IEA; ISO

Genes annotated directly: enables, IEA (7):
- Nipal3 (NIPA-like domain containing 3)
- Magt1 (magnesium transporter 1)
- Nipal2 (NIPA-like domain containing 2)
- Nipa1 (NIPA magnesium transporter 1)
- Nipal4 (NIPA-like domain containing 4)
- Nipa2 (NIPA magnesium transporter 2)
- Nipal1 (NIPA-like domain containing 1)

Shown not to apply (1):
- Slc11a1 : enables, ISO

Further genes annotated to more specific terms (2):
Slc41a3, Tmem94
